Disease: Bone marrow toxicity
Species: Homo sapiens
Database: DisGeNET, all sources
UMLS: C0948168
Class: Disease or Syndrome

Score below 0.1, mostly text-mined (13):
TPMT, CD22, CD34, ABCC2, NQO1, GPT, IMPDH1, IMPDH2, MPO, MT1E, TYMS, GGH, PRX
